# miR-142-3p.1

Organism: Mus musculus
Source: TargetScan Mouse
Method: predicted from conserved seed matches in 3' UTRs; 8mer sites are usually the strongest, then 7mer-m8 and 7mer-A1

Predicted targets whose best site is 7mer-1a (67):
Chmp3, Mark3, Dido1, Zeb1, Zfp91, Tenm2, Tbc1d2b, Acbd3, Ipo7, Cul5, Arrdc3, Tesk2, Txlna, Slc30a7, Tbl1xr1, Celf2, Lmo3, Josd1, Elf2, Rreb1, Ccdc6, Pgrmc2, Slc39a10, Lrp1b, Nkiras1,
Nol4l, Stimate, Zfp644, Bnc2, Myh9, Pfn4, Pafah1b2, Nr3c1, Zfp654, Nfib, Itpr3, Rab12, Meis1, Il1rapl1, Il7r, Zcchc24, Zfp827, Mmgt1, Ciita, Itpkb, Akirin2, Anln, Clcn5, Klf13, Picalm,
Fbxo45, Tgfb2, Atxn7, Pmaip1, Ahsa2, Rbms1, Smug1, Acbd5, Jmjd1c, Ago2, Foxo1, Rbsn, Zfr, Zfp36l2, Arap2, Swt1, Ppp3ca

Predicted targets whose best site is 7mer-m8 (102):
Abl2, Adamts3, Adcy9, Aff1, Akt1s1, Anks1, Ap3m1, Arid5b, Ark2n, Arl15, Asb7, Ash1l, Atf2, Atf7ip, Atg16l1, Bach1, Bclaf1, Ccdc120, Cdk2ap1rt, Cfl2, Cisd2, Clta, Col24a1, Copg1, Crk,
Crtam, Dnaaf9, Edem3, Egr2, Eml4, Erg, Erlin2, Fmn1, Fmnl2, Fnbp1l, Fndc3a, Fntb, Foxm1, Fyco1, Gab1, Gas2l3, Gfi1, Gtf2a1, Hmga2, Hmgb1, Ier3, Itga8, Itgb8, Kat7, Kcns2,
Kdm6a, Kif5b, Kmt2a, Lats1, Lcor, Lingo2, Llgl2, Lrrc1, Mgat4a, Mmd, Morf4l1, Mrfap1, Nap1l1, Nudt11, Parp8, Pcgf3, Pik3r6, Plxnd1, Ppfia1, Psmd11, Purb, Rbm47, Rgl2, Rheb, Rictor,
Sh3glb1, Sik1, Sik2, Skp1, Slc25a22, Slc38a4, Slc6a11, Slco4c1, Snx16, Snx18, Socs6, Sox11, Spred1, Stam2, Sypl1, Tfg, Tiparp, Tirap, Traf3, Trp53inp2, Usp6nl, Vamp3, Wasl, Xpo1, Zbtb10,
Zdhhc9, Zkscan1

Predicted targets whose best site is 8mer (142):
- Nkx2-3 (NK2 homeobox 3)
- Cyb5r3 (cytochrome b5 reductase 3)
- Sh2b1 (SH2B adaptor protein 1)
- Pgm1 (phosphoglucomutase 1)
- Tasor2 (transcription activation suppressor family member 2)
- Casz1 (castor zinc finger 1)
- Cpeb2 (cytoplasmic polyadenylation element binding protein 2)
- Tab2 (TGF-beta activated kinase 1/MAP3K7 binding protein 2)
- Aff2 (AF4/FMR2 family, member 2)
- Stx12 (syntaxin 12)
- Vangl1 (VANGL planar cell polarity 1)
- Hmg20b (high mobility group 20B)
- Sgk1 (serum/glucocorticoid regulated kinase 1)
- Btbd7 (BTB domain containing 7)
- Rbm27 (RNA binding motif protein 27)
- Ppargc1a (peroxisome proliferative activated receptor, gamma, coactivator 1 alpha)
- Taok1 (TAO kinase 1)
- Nsd1 (nuclear receptor-binding SET-domain protein 1)
- Trps1 (transcriptional repressor GATA binding 1)
- Zfp217 (zinc finger protein 217)
- Rere (arginine glutamic acid dipeptide (RE) repeats)
- Stam (signal transducing adaptor molecule (SH3 domain and ITAM motif) 1)
- Ppig (peptidyl-prolyl isomerase G (cyclophilin G))
- Epn1 (epsin 1)
- Mlxip (MLX interacting protein)
- Mllt1 (myeloid/lymphoid or mixed-lineage leukemia; translocated to, 1)
- Tmem59 (transmembrane protein 59)
- Irak1 (interleukin-1 receptor-associated kinase 1)
- Rab2a (RAB2A, member RAS oncogene family)
- Zfp748 (zinc finger protein 748)
- Gnaq (guanine nucleotide binding protein, alpha q polypeptide)
- Hectd1 (HECT domain E3 ubiquitin protein ligase 1)
- Thoc1 (THO complex 1)
- Ipmk (inositol polyphosphate multikinase)
- Gna11 (guanine nucleotide binding protein, alpha 11)
- Bach2 (BTB and CNC homology, basic leucine zipper transcription factor 2)
- Sp8 (trans-acting transcription factor 8)
- Rarg (retinoic acid receptor, gamma)
- Dusp16 (dual specificity phosphatase 16)
- Zbtb20 (zinc finger and BTB domain containing 20)
- S1pr3 (sphingosine-1-phosphate receptor 3)
- Zbtb37 (zinc finger and BTB domain containing 37)
- Ankrd11 (ankyrin repeat domain 11)
- Brwd3 (bromodomain and WD repeat domain containing 3)
- Tnfrsf13c (tumor necrosis factor receptor superfamily, member 13c)
- Atxn1l (ataxin 1-like)
- Mocs1 (molybdenum cofactor synthesis 1)
- Pip4p1 (phosphatidylinositol-4,5-bisphosphate 4-phosphatase 1)
- Slc20a2 (solute carrier family 20, member 2)
- Ptpn23 (protein tyrosine phosphatase, non-receptor type 23)
- Atp2a2 (ATPase, Ca++ transporting, cardiac muscle, slow twitch 2)
- Dcun1d4 (defective in cullin neddylation 1 domain containing 4)
- Ppp1r10 (protein phosphatase 1, regulatory subunit 10)
- Mbd6 (methyl-CpG binding domain protein 6)
- Otp (orthopedia homeobox)
- Nucks1 (nuclear casein kinase and cyclin-dependent kinase substrate 1)
- Tsen34 (tRNA splicing endonuclease subunit 34)
- Stau1 (staufen double-stranded RNA binding protein 1)
- Marcks (myristoylated alanine rich protein kinase C substrate)
- Il6st (interleukin 6 signal transducer)
- Zeb2 (zinc finger E-box binding homeobox 2)
- Ccnt2 (cyclin T2)
- Suco (SUN domain containing ossification factor)
- Morf4l2 (mortality factor 4 like 2)
- Six5 (sine oculis-related homeobox 5)
- Zbtb41 (zinc finger and BTB domain containing 41)
- Samd12 (sterile alpha motif domain containing 12)
- Zcchc14 (zinc finger, CCHC domain containing 14)
- Rab3a (RAB3A, member RAS oncogene family)
- Smg1 (SMG1 nonsense mediated mRNA decay associated PI3K related kinase)
- Mob4 (MOB family member 4, phocein)
- Nipbl (NIPBL cohesin loading factor)
- Eloa (elongin A)
- Amotl1 (angiomotin-like 1)
- Utrn (utrophin)
- Ppp2r3a (protein phosphatase 2, regulatory subunit B'', alpha)
- Tet3 (tet methylcytosine dioxygenase 3)
- Cog4 (component of oligomeric golgi complex 4)
- Prlr (prolactin receptor)
- Acvr2a (activin receptor IIA)
- Kctd2 (potassium channel tetramerisation domain containing 2)
- Setd1b (SET domain containing 1B)
- Braf (B-Raf proto-oncogene, serine/threonine kinase)
- Asrgl1 (asparaginase like 1)
- Hoxa6 (homeobox A6)
- Foxo4 (forkhead box O4)
- Fbxo3 (F-box protein 3)
- Nsd3 (nuclear receptor binding SET domain protein 3)
- Ptbp3 (polypyrimidine tract binding protein 3)
- Fkbp1a (FK506 binding protein 1a)
- Slc24a4 (solute carrier family 24 (sodium/potassium/calcium exchanger), member 4)
- Amfr (autocrine motility factor receptor)
- C9orf72 (C9orf72, member of C9orf72-SMCR8 complex)
- Tgfbr1 (transforming growth factor, beta receptor I)
- Tead1 (TEA domain family member 1)
- Rab14 (RAB14, member RAS oncogene family)
- Gnb2 (guanine nucleotide binding protein (G protein), beta 2)
- Fam114a1 (family with sequence similarity 114, member A1)
- Tnks (tankyrase, TRF1-interacting ankyrin-related ADP-ribose polymerase)
- Wiz (widely-interspaced zinc finger motifs)
- Itgav (integrin alpha V)
- Msi2 (musashi RNA-binding protein 2)
- Ppp1r37 (protein phosphatase 1, regulatory subunit 37)
- Tardbp (TAR DNA binding protein)
- Slc37a3 (solute carrier family 37 (glycerol-3-phosphate transporter), member 3)
- Hhip (Hedgehog-interacting protein)
- Golga1 (golgin A1)
- Tomm6 (translocase of outer mitochondrial membrane 6)
- Rock2 (Rho-associated coiled-coil containing protein kinase 2)
- Nepn (nephrocan)
- Apc (APC, WNT signaling pathway regulator)
- Slc49a4 (solute carrier family 49 member 4)
- Bod1 (biorientation of chromosomes in cell division 1)
- Ank3 (ankyrin 3, epithelial)
- Hgs (HGF-regulated tyrosine kinase substrate)
- Rlf (rearranged L-myc fusion sequence)
- Emc8 (ER membrane protein complex subunit 8)
- Wnk3 (WNK lysine deficient protein kinase 3)
- Pum1 (pumilio RNA-binding family member 1)
- Arhgap35 (Rho GTPase activating protein 35)
- Ehf (ets homologous factor)
- Inpp5a (inositol polyphosphate-5-phosphatase A)
- Rac1 (Rac family small GTPase 1)
- Baz1a (bromodomain adjacent to zinc finger domain 1A)
- Twf1 (twinfilin actin binding protein 1)
- Bmal1 (basic helix-loop-helix ARNT like 1)
- Pde4b (phosphodiesterase 4B, cAMP specific)
- Myh10 (myosin, heavy polypeptide 10, non-muscle)
- Kdelr2 (KDEL (Lys-Asp-Glu-Leu) endoplasmic reticulum protein retention receptor 2)
- Trpc5 (transient receptor potential cation channel, subfamily C, member 5)
- Rras (RAS oncogene related)
- Tmem200b (transmembrane protein 200B)
- Kat2b (K(lysine) acetyltransferase 2B)
- Arhgef12 (Rho guanine nucleotide exchange factor 12)
- Lima1 (LIM domain and actin binding 1)
- Clock (clock circadian regulator)
- Rimoc1 (RAB7A interacting MON1-CCZ1 complex subunit 1)
- Cask (calcium/calmodulin dependent serine protein kinase)
- Kmt2e (lysine (K)-specific methyltransferase 2E)
- Spns1 (SPNS lysolipid transporter 1, lysophospholipid)
- Cttn (cortactin)
- Strn3 (striatin, calmodulin binding protein 3)
